# fumagillin

Organism: Homo sapiens
Source: DSigDB
Evidence: text mining of abstracts

Genes named with it (1):
- STXBP1 (syntaxin binding protein 1): PMID 23505365, 23488861, 24900682, 24211639, 24116213, 23480755
